# NCOR1 (nuclear receptor corepressor 1) (part 5 of 7)

Organism: Homo sapiens
Source: GTRD 20.06
Method: at least one ChIP-seq meta-cluster of the factor in the promoter, -1000 to +100 bp from the transcription start site

Bound genes, continued:
LINC00857, LINC00869, LINC00870, LINC00877, LINC00879, LINC00881, LINC00886, LINC00896, LINC00898, LINC00910, LINC00917, LINC00921, LINC00926, LINC00933, LINC00940, LINC00941, LINC00957, LINC00958, LINC00964, LINC01003, LINC01010, LINC01011, LINC01013, LINC01016, LINC01018,
LINC01029, LINC01089, LINC01091, LINC01101, LINC01107, LINC01117, LINC01124, LINC01126, LINC01128, LINC01132, LINC01133, LINC01134, LINC01140, LINC01144, LINC01145, LINC01159, LINC01210, LINC01215, LINC01224, LINC01235, LINC01243, LINC01258, LINC01260, LINC01262, LINC01270,
LINC01275, LINC01287, LINC01293, LINC01300, LINC01332, LINC01342, LINC01343, LINC01348, LINC01353, LINC01354, LINC01356, LINC01359, LINC01366, LINC01398, LINC01409, LINC01410, LINC01411, LINC01413, LINC01431, LINC01433, LINC01460, LINC01465, LINC01479, LINC01483, LINC01484,
LINC01485, LINC01503, LINC01504, LINC01508, LINC01526, LINC01547, LINC01549, LINC01558, LINC01559, LINC01562, LINC01565, LINC01567, LINC01569, LINC01572, LINC01585, LINC01587, LINC01600, LINC01607, LINC01619, LINC01623, LINC01625, LINC01635, LINC01637, LINC01638, LINC01641,
LINC01664, LINC01679, LINC01686, LINC01703, LINC01708, LINC01720, LINC01730, LINC01767, LINC01770, LINC01775, LINC01778, LINC01779, LINC01782, LINC01794, LINC01805, LINC01816, LINC01825, LINC01833, LINC01843, LINC01844, LINC01852, LINC01876, LINC01895, LINC01902, LINC01905,
LINC01906, LINC01907, LINC01909, LINC01910, LINC01915, LINC01928, LINC01929, LINC01931, LINC01956, LINC01960, LINC01962, LINC01969, LINC01970, LINC01972, LINC01978, LINC01990, LINC02011, LINC02015, LINC02026, LINC02028, LINC02029, LINC02055, LINC02059, LINC02068, LINC02072,
LINC02090, LINC02103, LINC02128, LINC02133, LINC02139, LINC02153, LINC02166, LINC02172, LINC02186, LINC02202, LINC02205, LINC02210, LINC02217, LINC02218, LINC02226, LINC02232, LINC02236, LINC02243, LINC02253, LINC02268, LINC02288, LINC02321, LINC02324, LINC02343, LINC02345,
LINC02352, LINC02356, LINC02363, LINC02366, LINC02371, LINC02377, LINC02388, LINC02391, LINC02408, LINC02412, LINC02432, LINC02453, LINC02454, LINC02464, LINC02465, LINC02481, LINC02482, LINC02506, LINC02518, LINC02524, LINC02547, LINC02549, LINC02563, LINC02569, LINC02577,
LINC02579, LINC02582, LINC02587, LINC02593, LINC02596, LINC02608, LINC02609, LINC02613, LINC02614, LINC02615, LINC02639, LINC02641, LINC02642, LINC02643, LINC02652, LINC02688, LINC02693, LINC02709, LINC02722, LINC02733, LINC02734, LINC02739, LINC02742, LINC02747, LINC02756,
LINC02757, LINC02762, LINC02764, LINC02772, LINC02777, LINC02800, LINC02831, LINC02846, LINC02851, LINC02863, LINC02868, LINC02869, LINC02870, LINC02882, LINC02889, LINC02901, LINC02908, LINC02909, LINC02941, LINC02950, LINC02953, LINC02955, LINC02965, LINC02971, LINC02980,
LINC02981, LINC02983, LINC02985, LINC02987, LINC02997, LINC03008, LINC03009, LINC03011, LINC03014, LINC03015, LINC03016, LINC03017, LINC03022, LINC03023, LINC03033, LINC03034, LINC03036, LINC03040, LINC03053, LINC03062, LINC03064, LINC03095, LINC03100, LINC03110, LINC03143,
LINC03146, LINC03189, LINC03234, LINGO1, LINS1, LIPA, LIPE, LIPT1, LIPT2, LIPT2-AS1, LITAF, LITATS1, LIX1L, LIX1L-AS1, LKAAEAR1, LLGL1, LLGL2, LLPH, LLPH-DT, LMAN1L, LMAN2, LMAN2L, LMBR1, LMBR1L, LMBRD1,
LMBRD2, LMCD1, LMF1, LMF2, LMLN, LMNA, LMNB1, LMNB1-DT, LMNB2, LMNTD1, LMNTD2, LMNTD2-AS1, LMO2, LMO3, LMO4, LMO7, LMOD1, LMTK1, LMTK2, LMTK3, LNC-LBCS, LNC-RHL1, LNCATV, LNCMB1, LNCOC1,
LNCTAM34A, LNP1, LNPEP, LNX1, LNX1-AS2, LOC100128362, LOC100128939, LOC100129078, LOC100129344, LOC100129844, LOC100129923, LOC100130357, LOC100130548, LOC100130612, LOC100131496, LOC100287148, LOC100287290, LOC100287808, LOC100288637, LOC100289230, LOC100289479, LOC100418888, LOC100419318, LOC100419572, LOC100419761,
LOC100419851, LOC100420066, LOC100420325, LOC100420386, LOC100420683, LOC100420864, LOC100421023, LOC100421093, LOC100421173, LOC100421385, LOC100422053, LOC100422399, LOC100422622, LOC100505774, LOC100505942, LOC100505985, LOC100506235, LOC100506474, LOC100507053, LOC100507250, LOC100507384, LOC100533679, LOC100631243, LOC100652758, LOC100652967,
LOC100996437, LOC100996660, LOC101060000, LOC101060021, LOC101060035, LOC101926907, LOC101926964, LOC101927018, LOC101927259, LOC101927344, LOC101927413, LOC101927434, LOC101927572, LOC101927588, LOC101927609, LOC101927687, LOC101927702, LOC101927769, LOC101927793, LOC101927993, LOC101928014, LOC101928053, LOC101928389, LOC101928450, LOC101928525,
LOC101928628, LOC101928782, LOC101928796, LOC101928881, LOC101929270, LOC101929408, LOC101929494, LOC101929536, LOC101929566, LOC101929657, LOC102467226, LOC102723305, LOC102723324, LOC102723701, LOC102723878, LOC102723971, LOC102724023, LOC102724087, LOC103344931, LOC105274304, LOC105369167, LOC105369187, LOC105369728, LOC105369885, LOC105369995,
LOC105370024, LOC105370047, LOC105370103, LOC105370489, LOC105370532, LOC105370769, LOC105370777, LOC105370921, LOC105370947, LOC105371006, LOC105371062, LOC105371240, LOC105371279, LOC105371430, LOC105371508, LOC105371773, LOC105371824, LOC105372143, LOC105372165, LOC105372295, LOC105372430, LOC105372441, LOC105372480, LOC105372705, LOC105372710,
LOC105372725, LOC105372738, LOC105372988, LOC105373411, LOC105373418, LOC105373496, LOC105373888, LOC105373974, LOC105374409, LOC105374593, LOC105374769, LOC105374796, LOC105374971, LOC105375070, LOC105375303, LOC105375366, LOC105375483, LOC105375523, LOC105375743, LOC105375750, LOC105375781, LOC105375878, LOC105375888, LOC105375903, LOC105375924,
LOC105376060, LOC105376805, LOC105376892, LOC105376944, LOC105377134, LOC105377198, LOC105377329, LOC105377480, LOC105377730, LOC105379109, LOC105379327, LOC107984010, LOC107984643, LOC107984948, LOC107985020, LOC107985213, LOC107985433, LOC107985532, LOC107985688, LOC107986277, LOC107986494, LOC107986837, LOC112267969, LOC112268173, LOC112268270,
LOC115308161, LOC122455340, LOC122526780, LOC124900179, LOC124900185, LOC124900192, LOC124900193, LOC124900217, LOC124900225, LOC124900228, LOC124900237, LOC124900239, LOC124900242, LOC124900246, LOC124900267, LOC124900275, LOC124900296, LOC124900297, LOC124900312, LOC124900316, LOC124900322, LOC124900323, LOC124900329, LOC124900339, LOC124900370,
LOC124900372, LOC124900398, LOC124900407, LOC124900430, LOC124900431, LOC124900447, LOC124900448, LOC124900469, LOC124900476, LOC124900516, LOC124900531, LOC124900533, LOC124900553, LOC124900554, LOC124900556, LOC124900558, LOC124900562, LOC124900893, LOC124901355, LOC124901405, LOC124901409, LOC124901499, LOC124902013, LOC124902062, LOC124902076,
LOC124902108, LOC124902280, LOC124902453, LOC124902629, LOC124902727, LOC124902769, LOC124902923, LOC124903031, LOC124903037, LOC124903398, LOC124903416, LOC124903437, LOC124903523, LOC124903567, LOC124903629, LOC124903667, LOC124903852, LOC124903931, LOC124903956, LOC124904039, LOC124904072, LOC124904151, LOC124904154, LOC124904478, LOC124904522,
LOC124904535, LOC124904546, LOC124904631, LOC124904634, LOC124904642, LOC124904668, LOC124904687, LOC124904695, LOC124904769, LOC124904795, LOC124904890, LOC124904917, LOC124904963, LOC124904974, LOC124905119, LOC124905134, LOC124905170, LOC124905176, LOC124905716, LOC124906142, LOC124906148, LOC124906209, LOC124906346, LOC124906348, LOC124906379,
LOC124906712, LOC124906892, LOC124907725, LOC124907878, LOC124907978, LOC124909376, LOC124909425, LOC127814295, LOC154449, LOC283683, LOC284788, LOC317727, LOC388282, LOC389199, LOC389602, LOC391092, LOC392180, LOC400622, LOC613206, LOC645967, LOC646012, LOC729732, LOC730098, LOC730668, LOC780529,
LOC93429, LOH12CR2, LONP1, LONP2, LONRF1, LONRF3, LOX, LOXHD1, LOXL1-AS1, LOXL2, LOXL3, LPAR1, LPAR2, LPAR3, LPCAT1, LPCAT2, LPCAT3, LPCAT4, LPGAT1, LPGAT1-AS1, LPGAT1P1, LPIN1, LPIN2, LPIN3, LPO,
LPP, LPP-AS2, LPXN, LRATD1, LRATD2, LRBA, LRCH1, LRCH3, LRCH4, LRFN4, LRG1, LRIF1, LRIG1, LRIG2, LRIG2-DT, LRIG3, LRIG3-DT, LRMDA, LRP1, LRP1-AS, LRP10, LRP11, LRP12, LRP1B, LRP2,
LRP2BP, LRP3, LRP4, LRP4-AS1, LRP5, LRP6, LRP8, LRPAP1, LRPPRC, LRR1, LRRC1, LRRC14, LRRC14B, LRRC20, LRRC23, LRRC24, LRRC25, LRRC27, LRRC28, LRRC3-DT, LRRC31, LRRC32-AS1, LRRC34, LRRC36, LRRC37A15P,
LRRC37A17P, LRRC37A3, LRRC37A5P, LRRC37B, LRRC4, LRRC40, LRRC41, LRRC42, LRRC45, LRRC46, LRRC47, LRRC49, LRRC4B, LRRC51, LRRC52, LRRC56, LRRC57, LRRC58, LRRC59, LRRC61, LRRC63, LRRC69, LRRC7, LRRC71, LRRC73,
LRRC74B, LRRC75A, LRRC75B, LRRC77P, LRRC78P, LRRC8A, LRRC8B, LRRC8C, LRRC8C-DT, LRRC8D, LRRC8E, LRRC9, LRRCC1, LRRD1, LRRFIP1, LRRFIP2, LRRIQ1, LRRIQ3, LRRK1, LRRK2, LRRN3, LRSAM1, LRTM2, LRWD1, LSG1,
LSM1, LSM10, LSM11, LSM12, LSM14A, LSM14B, LSM2, LSM3, LSM4, LSM5, LSM6, LSM7, LSM8, LSMEM2, LSP1, LSR, LSS, LST1, LTA4H, LTAP1, LTB4R, LTB4R2, LTBP1, LTBP2, LTBP3,
LTBP4, LTBR, LTC4S, LTK, LTN1, LTO1, LTO1P1, LTV1, LUC7L, LUC7L2, LUC7L3, LUCAT1, LURAP1, LURAP1L, LURAP1L-AS1, LUZP1, LUZP6, LXN, LY6G5C, LY6G6F, LY6G6F-LY6G6D, LY6H, LY6K, LY6S-AS1, LY9,
LYAR, LYG2, LYL1, LYN, LYPD3, LYPD4, LYPD5, LYPD6, LYPD6B, LYPLA1, LYPLA2, LYPLAL1, LYPLAL1-DT, LYRM1, LYRM2, LYRM4, LYRM4-AS1, LYRM7, LYRM9, LYSET, LYSMD1, LYSMD2, LYSMD3, LYSMD4, LYST,
LYVE1, LYZL4, LZIC, LZTFL1, LZTR1, LZTS2, LZTS3, M1AP, M6PR, MAB21L4, MACF1, MACIR, MACO1, MACROD1, MACROD2, MACROH2A1, MAD1L1, MAD2L1, MAD2L1BP, MADCAM1, MADD, MAEA, MAEL, MAF, MAF1,
MAFA, MAFA-AS1, MAFF, MAFG, MAFK, MAG, MAGED1, MAGED2, MAGEE1, MAGEF1, MAGI1, MAGI1-IT1, MAGI2-AS3, MAGI3, MAGIX, MAGOH, MAGOH-DT, MAGOHB, MAGT1, MAIP1, MAJIN, MAK16, MAL2, MALAT1, MALL,
MALRD1, MALSU1, MALT1, MALT1-AS1, MAMDC4, MAML1, MAML3, MAN1A1, MAN1A2, MAN1B1, MAN1B1-DT, MAN1C1, MAN2A1, MAN2A2, MAN2B1, MAN2C1, MANBA, MANBAL, MANEA-DT, MANF, MANSC1, MAOA, MAP1A, MAP1B, MAP1LC3B,
MAP1LC3B2, MAP1S, MAP2K1, MAP2K2, MAP2K3, MAP2K4, MAP2K4P1, MAP2K5, MAP2K5-DT, MAP2K6, MAP2K7, MAP3K1, MAP3K10, MAP3K11, MAP3K12, MAP3K13, MAP3K14, MAP3K2, MAP3K2-DT, MAP3K20, MAP3K21, MAP3K3, MAP3K4, MAP3K5, MAP3K5-AS1,
MAP3K6, MAP3K7, MAP3K7CL, MAP3K8, MAP4, MAP4K1, MAP4K2, MAP4K3, MAP4K3-DT, MAP4K4, MAP4K5, MAP6D1, MAP7, MAP7-AS1, MAP7D1, MAP7D2, MAP7D3, MAPDA, MAPK1, MAPK10, MAPK11, MAPK12, MAPK13, MAPK14, MAPK1IP1L,
MAPK3, MAPK6, MAPK6-DT, MAPK7, MAPK8, MAPK8IP3, MAPK9, MAPK9-DT, MAPKAP1, MAPKAPK3, MAPKAPK5, MAPKAPK5-AS1, MAPKBP1, MAPRE2, MAPRE3, MAPRE3-AS1, MAPT, MAPT-IT1, MARCHF1, MARCHF2, MARCHF3, MARCHF4, MARCHF5, MARCHF6, MARCHF6-DT,
MARCHF7, MARCHF8, MARCHF9, MARCKS, MARCKSL1, MARF1, MARK1, MARK2, MARK3, MARK4, MARS1, MARS2, MARVELD1, MARVELD2, MARVELD3, MASCRNA, MASP1, MAST1, MAST2, MAST3, MAST4, MASTL, MAT2A, MAT2B, MATCAP1,
MATCAP2, MATK, MATN1-AS1, MATN2, MATN3, MATN4, MATR3, MAU2, MAVS, MAX, MAX-AS1, MAZ, MB, MB21D2, MBD1, MBD2, MBD3, MBD3L1, MBD4, MBD5, MBD6, MBIP, MBL1P, MBLAC1, MBLAC2,
MBNL1, MBNL1-AS1, MBNL3, MBOAT1, MBOAT2, MBOAT7, MBP, MBTD1, MBTPS1, MBTPS2, MC1R, MCAT, MCC, MCCC1, MCCC2, MCEE, MCF2L, MCF2L2, MCFD2, MCIDAS, MCL1, MCM10, MCM2, MCM3, MCM3AP,
MCM3AP-AS1, MCM4, MCM5, MCM6, MCM7, MCM8, MCM8-AS1, MCM9, MCMBP, MCOLN1, MCOLN2, MCOLN3, MCPH1, MCPH1-DT, MCRIP1, MCRIP2, MCRS1, MCTP1, MCTP2, MCTS1, MCU, MCUB, MCUR1, MDC1, MDFIC,
MDGA1, MDH1, MDH1B, MDH2, MDK, MDM2, MDM4, MDN1, MDP1, MDS2, ME1, ME2, ME3, MEA1, MEAF6, MEAK7, MECOM, MECP2, MECR, MED1, MED10, MED11, MED12, MED12L, MED13,
MED13L, MED14, MED15, MED15P9, MED16, MED17, MED18, MED19, MED20, MED21, MED22, MED23, MED24, MED25, MED26, MED27, MED28, MED28-DT, MED29, MED30, MED31, MED4, MED4-AS1, MED7, MED8,
MED9, MEF2A, MEF2C, MEF2C-AS1, MEF2C-AS2, MEF2D, MEFV, MEGF10, MEGF11, MEGF6, MEGF8, MEGF9, MEIG1, MEIOB, MEIS1, MEIS2, MELK, MELTF, MELTF-AS1, MEMO1, MEOX2, MEP1A, MEPCE, MERTK, MESD,
MEST, MET, METAP1, METAP1D, METAP2, Metazoa_SRP, METRN, METRNL, METTL1, METTL13, METTL14, METTL14-DT, METTL15, METTL16, METTL17, METTL18, METTL21A, METTL22, METTL23, METTL25, METTL25B, METTL26, METTL27, METTL2A, METTL2B,
METTL3, METTL4, METTL5, METTL6, METTL8, METTL9, MEX3A, MEX3B, MEX3C, MFAP1, MFAP3, MFAP4, MFF, MFF-DT, MFGE8, MFHAS1, MFN1, MFN2, MFNG, MFSD1, MFSD11, MFSD12, MFSD2A, MFSD6, MFSD8,
MGA, MGAM2, MGARP, MGAT1, MGAT2, MGAT4A, MGAT4B, MGAT4D, MGAT4EP, MGAT5, MGC12916, MGLL, MGME1, MGRN1, MGST1, MGST2, MGST3, MHENCR, MIA2, MIA2-AS1, MIA3, MIATNB, MIB1, MIB2, MICA,
MICA-AS1, MICAL1, MICAL2, MICAL3, MICALL1, MICB, MICOS10, MICOS10-DT, MICOS13, MICU1, MICU2, MICU3, MID1, MID1IP1, MIDEAS, MIDEAS-AS1, MIDN, MIEF1, MIEN1, MIER1, MIER2, MIF, MIF4GD, MIF4GD-DT, MIGA1,
MIGA2, MIIP, MILIP, MILR1, MIMS1, MIMS2, MINCR, MINDY1, MINDY2, MINDY2-DT, MINDY3, MINDY4B, MINK1, MINPP1, MIOS, MIP, MIPEP, MIPEPP3, MIPOL1, MIR1-1HG, MIR103A2, MIR1205, MIR1207, MIR1208, MIR1225,
MIR1226, MIR124-2HG, MIR1250, MIR1260B, MIR1263, MIR1265, MIR1282, MIR1284, MIR1289-1, MIR1302-3, MIR130AHG, MIR132, MIR137HG, MIR138-1, MIR141, MIR142HG, MIR145, MIR146B, MIR148A, MIR148B, MIR150, MIR153-1, MIR153-2, MIR1537, MIR1538,
MIR155HG, MIR16-1, MIR17HG, MIR181A2, MIR181A2HG, MIR188, MIR191, MIR1915, MIR1915HG, MIR193BHG, MIR194-1, MIR194-2HG, MIR199B, MIR200B, MIR200C, MIR200CHG, MIR202HG, MIR203A, MIR2052, MIR205HG, MIR210, MIR210HG, MIR2113HG, MIR212, MIR215,
MIR219A1, MIR223HG, MIR2276, MIR22HG, MIR23A, MIR25, MIR27A, MIR301B, MIR302CHG, MIR30E, MIR3122, MIR3124, MIR3130-1, MIR3131, MIR3142HG, MIR3143, MIR3150BHG, MIR3153, MIR3154, MIR3155A, MIR3162, MIR3174, MIR3178, MIR3181, MIR3182,
MIR3183, MIR3188, MIR3189, MIR3190, MIR3192, MIR3193, MIR3195, MIR3196, MIR3199-2, MIR31HG, MIR3202-2, MIR320A, MIR320B1, MIR320C1, MIR335, MIR338, MIR33B, MIR34AHG, MIR3612, MIR3613, MIR3621, MIR3622B, MIR3649, MIR3651, MIR3659HG,
MIR365BHG, MIR3667HG, MIR3678, MIR3680-1, MIR3681HG, MIR375, MIR378A, MIR3912, MIR3913-1, MIR3914-1, MIR3914-2, MIR3921, MIR3928, MIR3929, MIR3936HG, MIR3939, MIR3976HG, MIR425, MIR4252, MIR4254, MIR4257, MIR4258, MIR4259, MIR4263, MIR4265,
MIR4273, MIR4276, MIR4278, MIR4281, MIR4309, MIR4322, MIR4327, MIR4422HG, MIR4425, MIR4434, MIR4435-2HG, MIR4436A, MIR4437, MIR4441, MIR4449, MIR4453HG, MIR4457, MIR4458HG, MIR4466, MIR4470, MIR4472-2, MIR4479, MIR4482, MIR4486, MIR4489,
MIR4492, MIR4498, MIR4505, MIR4512, MIR4513, MIR4514, MIR4515, MIR4519, MIR4521, MIR4522, MIR4525, MIR4530, MIR4638, MIR4643, MIR4645, MIR4652, MIR4653, MIR4659B, MIR4664, MIR4665, MIR4669, MIR4674, MIR4676, MIR4690, MIR4692,
MIR4706, MIR4710, MIR4726, MIR4727, MIR4729, MIR4733, MIR4734, MIR4736, MIR4740, MIR4748, MIR4749, MIR4754, MIR4757, MIR4766, MIR4769, MIR4774, MIR4783, MIR4787, MIR4795, MIR4798, MIR4999, MIR503, MIR5087, MIR5091, MIR5093,
MIR5100, MIR5188, MIR5194, MIR526A2, MIR532, MIR548AK, MIR548AL, MIR548AP, MIR548AS, MIR548AW, MIR548H2, MIR548XHG, MIR549A, MIR550A2, MIR550B1, MIR5581, MIR5587, MIR5588, MIR5589, MIR5681A, MIR5684, MIR5687, MIR5689HG, MIR5692A2, MIR5695,
MIR5696, MIR5697, MIR5700, MIR5702, MIR5707, MIR5787, MIR584, MIR590, MIR592, MIR593, MIR596, MIR599, MIR602, MIR605, MIR606, MIR6068, MIR607, MIR6070, MIR6081, MIR6124, MIR615, MIR616, MIR627, MIR638, MIR648,
MIR6509, MIR6512, MIR6728, MIR6737, MIR6759, MIR6763, MIR6777, MIR6780B, MIR6781, MIR6788, MIR6790, MIR6798, MIR6813, MIR6815, MIR6821, MIR6832, MIR6835, MIR6853, MIR6871, MIR6892, MIR7-3, MIR7-3HG, MIR7111, MIR7153, MIR7155,
MIR7156, MIR7160, MIR759, MIR760, MIR762, MIR762HG, MIR7845, MIR7849, MIR7850, MIR7974, MIR8057, MIR8059, MIR875, MIR9-1HG, MIR9-3HG, MIR93, MIR933, MIR938, MIR942, MIR99AHG, MIRLET7A2, MIRLET7I, MIRLET7IHG, MIS12, MIS18A,
MIS18BP1, MISFA, MISO1, MISP, MISP3, MITD1, MITF, MIX23, MIXL1, MKI67, MKKS, MKLN1, MKLN1-AS, MKNK1, MKNK1-AS1, MKNK2, MKRN1, MKRN2, MKRN3, MKS1, MLC1, MLEC, MLF1-DT, MLF2, MLH1,
MLH3, MLKL, MLLT1, MLLT10, MLLT11, MLLT3, MLLT6, MLPH, MLST8, MLX, MLXIP, MLYCD, MMAB, MMACHC, MMADHC, MMD, MME, MMEL1, MMP11, MMP14, MMP15, MMP16, MMP2, MMP24OS, MMP28,
MMP8, MMP9, MMRN1, MMRN2, MMS19, MMS22L, MMUT, MNAT1, MNMIP1, MNS1, MNT, MNX1, MOAP1, MOB1A, MOB1B, MOB2, MOB3A, MOB3C, MOB4, MOCOS, MOCS2, MOCS2-DT, MOCS3, MOGAT3, MOGS,
MOK, MON1A, MON1B, MON2, MORC2, MORC3, MORF4L1, MORF4L2, MORN1, MORN2, MORN3, MORN4, MORN5, MOSMO, MOSPD2, MOSPD3, MOV10, MOV10L1, MOXD1, MPC1, MPC2, MPDU1, MPDU1-AS1, MPDZ, MPG,
MPHOSPH10, MPHOSPH6, MPHOSPH8, MPHOSPH9, MPI, MPIG6B, MPLKIP, MPND, MPO, MPP1, MPP2, MPP3, MPP4, MPP7, MPPE1, MPPED1, MPPED2, MPRIP, MPST, MPV17, MPZ, MPZL1, MPZL2, MR1, MRAP,
MRAP2, MRAS, MRC2, MRE11, MRFAP1, MRFAP1L1, MRFAP1L2, MRGBP, MRI1, MRM1, MRM2, MRM3, MRNIP, MRNIP-DT, MRO, MROH1, MROH6, MROH7, MROH8, MRPL1, MRPL10, MRPL11, MRPL12, MRPL13, MRPL14,
MRPL15, MRPL16, MRPL17, MRPL18, MRPL19, MRPL2, MRPL20, MRPL20-AS1, MRPL21, MRPL22, MRPL24, MRPL27, MRPL28, MRPL3, MRPL30, MRPL32, MRPL33, MRPL34, MRPL36, MRPL37, MRPL38, MRPL39, MRPL4, MRPL40, MRPL41,
MRPL42, MRPL42P6, MRPL43, MRPL44, MRPL45, MRPL46, MRPL47, MRPL48, MRPL49, MRPL50, MRPL51, MRPL52, MRPL53, MRPL54, MRPL55, MRPL57, MRPL57P7, MRPL58, MRPL9, MRPS10, MRPS11, MRPS12, MRPS14, MRPS15, MRPS16,
MRPS17, MRPS18B, MRPS18C, MRPS2, MRPS21, MRPS22, MRPS23, MRPS24, MRPS25, MRPS27, MRPS28, MRPS30, MRPS30-DT, MRPS31, MRPS31P5, MRPS33, MRPS34, MRPS35, MRPS35P2, MRPS5, MRPS6, MRPS7, MRPS9, MRRF, MRS2,
MRTFA, MRTFB, MRTO4, MS4A1, MS4A14, MS4A3, MS4A4A, MS4A6A, MS4A7, MSANTD1, MSANTD2, MSANTD2-AS1, MSANTD3, MSANTD4, MSH2, MSH3, MSH4, MSH5, MSH5-SAPCD1, MSH6, MSI2, MSL1, MSL2, MSL3, MSL3P1,
MSLNL, MSMB, MSMO1, MSMP, MSN, MSR1, MSRA, MSRB1, MSRB2, MST1, MST1R, MSTO1, MSX2, MT-ATP6, MT-ATP8, MT-CO1, MT-CO3, MT-ND1, MT-ND3, MT-ND4, MT-ND4L, MT-ND5, MT-ND6, MT-RNR1, MT-TA,
MT-TC, MT-TE, MT-TF, MT-TG, MT-TH, MT-TI, MT-TK, MT-TL1, MT-TL2, MT-TM, MT-TN, MT-TP, MT-TQ, MT-TR, MT-TS1, MT-TS2, MT-TT, MT-TW, MT-TY, MT1A, MT1E, MT1F, MT1G, MT1H, MT1IP,
MT1M, MT1X, MT2A, MTA2, MTA3, MTAP, MTARC1, MTARC2, MTBP, MTCH1, MTCH2, MTCH2P3, MTCL1, MTCO2P12, MTCO3P12, MTCO3P2, MTCO3P47, MTCP1, MTCYBP9, MTDH, MTERF1, MTERF2, MTERF3, MTERF4, MTF1,
MTF2, MTFMT, MTFR1, MTFR1L, MTFR2, MTG1, MTG2, MTHFD1, MTHFD1L, MTHFD2, MTHFD2L, MTHFD2P3, MTHFR, MTHFS, MTHFSD, MTIF2, MTIF3, MTLN, MTMR1, MTMR10, MTMR11, MTMR12, MTMR14, MTMR2, MTMR3,
MTMR4, MTMR9, MTMR9-AS1, MTMR9LP, MTNAP1, MTND1P15, MTND1P20, MTND1P31, MTND1P7, MTND2P38, MTND2P9, MTND5P1, MTND5P11, MTND5P27, MTND5P33, MTND6P4, MTND6P5, MTND6P9, MTO1, MTOR, MTPAP, MTPN, MTR, MTRES1, MTRES1P1,
MTREX, MTRF1, MTRF1L, MTRFR, MTRR, MTSS1, MTSS2, MTTP, MTURN, MTUS1, MTUS1-DT, MTUS2, MTX1, MTX2, MTX3, MUC1, MUC12-AS1, MUC13, MUC17, MUC20, MUC3A, MUC5B, MUC5B-AS1, MUC6, MUCL3,
MUL1, MUS81, MUTYH, MVB12A, MVB12B, MVD, MVK, MVP, MX1, MX2, MXD1, MXD3, MXD4, MXI1, MXRA7, MXRA8, MYADM, MYB, MYBBP1A, MYBL1, MYBPC1, MYBPH, MYBPHL, MYC, MYCBP,
MYCBP2, MYCBP2-AS1, MYCL, MYD88, MYDGF, MYEF2, MYEOV, MYG1, MYH10, MYH14, MYH7, MYH9, MYH9-DT, MYL11, MYL12-AS1, MYL12A, MYL12B, MYL4, MYL5, MYL6, MYL6B, MYL6B-AS1, MYLIP, MYLK, MYLK2,
MYLK3, MYNN, MYO10, MYO15A, MYO15B, MYO16, MYO18A, MYO18B, MYO19, MYO1A, MYO1B, MYO1B-AS1, MYO1C, MYO1D, MYO1F, MYO1G, MYO1H, MYO3B, MYO3B-AS1, MYO5B, MYO5C, MYO6, MYO7A, MYO7B, MYO9A,
MYO9A-AS1, MYO9B, MYOF, MYOM2, MYOM3, MYORG, MYOZ3, MYPN, MYPOP, MYRF, MYRIP, MYSM1, MYT1, MYZAP, MZB1, MZF1, MZT1, MZT2A, MZT2B, N4BP1, N4BP2, N4BP2L1, N4BP2L2, NAA10, NAA15,
NAA16, NAA20, NAA25, NAA30, NAA35, NAA38, NAA40, NAA50, NAA60, NAA80, NAAA, NAALAD2, NAALADL2, NAB1, NAB2, NABP1, NABP2, NACA, NACA4P, NACAD, NACC1, NACC2, NADK, NADK2, NADSYN1,
NAE1, NAF1, NAGA, NAGK, NAGLU, NAGPA, NAGPA-AS1, NAGS, NAIF1, NALT1, NAMPT, NAMPT-AS1, NANOS3, NANP, NANS, NAP1L1, NAP1L3, NAP1L4, NAP1L5, NAPA, NAPB, NAPEPLD, NAPG, NAPRT, NAPSB,
NARF, NARF-AS2, NARS1, NARS1P2, NARS2, NASP, NAT10, NAT9, NATD1, NAXD, NAXE, NBAS, NBDY, NBEA, NBEAL1, NBEAL2, NBN, NBPF1, NBPF11, NBPF12, NBPF3, NBR1, NBR2, NCAM2, NCAN,
NCAPD2, NCAPD3, NCAPG, NCAPG2, NCAPH, NCAPH2, NCBP1, NCBP2, NCBP2-AS1, NCBP2AS2, NCBP3, NCDN, NCEH1, NCF2, NCF4, NCK1, NCK1-DT, NCKAP1, NCKAP1L, NCKAP5L, NCKIPSD, NCLN, NCOA1, NCOA2, NCOA3,
NCOA4, NCOA5, NCOA6, NCOA7, NCOR1, NCOR2, NCR1, NCR3LG1, NCS1, NCSTN, NDC1, NDC80, NDE1, NDEL1, NDFIP1, NDFIP2, NDFIP2-AS1, NDRG1, NDRG2, NDRG3, NDRG4, NDST1, NDST2, NDUFA11, NDUFA12,
NDUFA13, NDUFA2, NDUFA3, NDUFA5, NDUFA5P3, NDUFA6, NDUFA6-DT, NDUFA7, NDUFA8, NDUFA9, NDUFAB1, NDUFAB1P1, NDUFAF1, NDUFAF2, NDUFAF3, NDUFAF4, NDUFAF5, NDUFAF6, NDUFAF7, NDUFAF8, NDUFB1, NDUFB10, NDUFB11, NDUFB2, NDUFB3,
NDUFB4, NDUFB5, NDUFB6, NDUFB7, NDUFB8, NDUFB9, NDUFC1, NDUFC2, NDUFC2-KCTD14, NDUFS1, NDUFS2, NDUFS3, NDUFS4, NDUFS5, NDUFS5P1, NDUFS6, NDUFS7, NDUFS8, NDUFV1, NDUFV1-DT, NDUFV2, NDUFV2-AS1, NDUFV3, NEAT1, NEB,
NEBL, NECAB3, NECAP1, NECAP2, NECTIN1, NECTIN2, NECTIN3, NECTIN4, NEDD1, NEDD4, NEDD4L, NEDD8, NEDD8-MDP1, NEDD9, NEFL, NEFM, NEGR1, NEIL1, NEIL2, NEIL3, NEK10, NEK11, NEK2, NEK2-DT, NEK3,
NEK4, NEK6, NEK7, NEK8, NEK9, NELFA, NELFB, NELFCD, NELFE, NELL2, NEMF, NEMP1, NEMP2, NEMP2-DT, NENF, NEO1, NEPRO-AS1, NES, NET1, NETO2, NEU1, NEU2, NEU3, NEU4, NEURL1,
NEURL2, NEURL3, NEURL4, NEUROG1, NF1, NF2, NFASC, NFAT5, NFATC1, NFATC2, NFATC2IP, NFATC2IP-AS1, NFATC3, NFATC4, NFE2, NFE2L1, NFE2L1-DT, NFE2L2, NFE2L3, NFE4, NFIA, NFIA-AS1, NFIB, NFIC, NFIL3,
NFIX, NFKB1, NFKB2, NFKBIA, NFKBIB, NFKBID, NFKBIE, NFKBIL1, NFKBIZ, NFS1, NFU1, NFX1, NFXL1, NFYA, NFYB, NFYC, NGDN, NGEF, NGFR, NGLY1, NGRN, NHEJ1, NHERF2, NHLRC1, NHLRC2,
NHLRC3, NHLRC4, NHP2, NHSL1, NHSL3, NIBAN1, NIBAN2, NIBAN3, NICOL1, NID1, NID2, NIF3L1, NIFK, NIFK-AS1, NIFKP7, NIM1K, NINJ1, NINJ2, NINJ2-AS1, NIP7, NIPA1, NIPA2, NIPAL1, NIPAL2, NIPAL3,
NIPBL, NIPSNAP1, NIPSNAP2, NISCH, NIT1, NKAIN1, NKAIN2, NKAP, NKAPD1, NKAPP1, NKD1, NKD2, NKG7, NKILA, NKIRAS1, NKIRAS2, NKPD1, NKRF, NKTR, NKX6-3, NLE1, NLGN1, NLGN2, NLK, NLN,
NLRC4, NLRC5, NLRP1, NLRP12, NLRP14, NLRP2, NLRP3, NLRP4, NLRX1, NMD3, NME1, NME1-NME2, NME2, NME3, NME4, NME6, NME7, NME9, NMI, NMNAT1, NMNAT2, NMNAT3, NMRAL1, NMRK1, NMT1,
NMT2, NMU, NNMT, NNT, NOA1, NOAZFP, NOB1, NOC2L, NOC3L, NOC4L, NOCT, NOD1, NODAL, NOG, NOL10, NOL11, NOL12, NOL3, NOL4, NOL4L, NOL7, NOL8, NOL9, NOLC1, NOM1,
NOMO1, NOMO3, NONO, NOP10, NOP14, NOP16, NOP2, NOP53, NOP56, NOP58, NOP9, NOPCHAP1, NORAD, NOS1AP, NOS2, NOS2P4, NOS3, NOSIP, NOSTRIN, NOTCH1, NOTCH2P1, NOX1, NOX3, NOX5, NOXA1,
NOXO1, NPAS1, NPAS2, NPAS3, NPAT, NPBWR2, NPC1, NPC2, NPDC1, NPEPPS, NPHP3, NPHP3-ACAD11, NPHP3-AS1, NPHP4, NPHS1, NPIPB2, NPL, NPLOC4, NPM1, NPM1P36, NPM3, NPNT, NPPA-AS1, NPPB, NPR1,
NPRL2, NPRL3, NPSR1-AS1, NPTN, NPTXR, NPW, NPY2R, NQO1, NQO1-AS1, NQO1-DT, NQO2, NQO2-AS1, NR0B2, NR1D1, NR1D2, NR1H2, NR1H3, NR1I3, NR2C1, NR2C2, NR2F1, NR2F1-AS1, NR2F2, NR2F2-AS1, NR2F6,
NR3C1, NR3C2, NR4A1, NR4A2, NR4A3, NR6A1, NRAP, NRARP, NRAS, NRAV, NRBF2, NRBP1, NRBP2, NRCAM, NRDC, NRDE2, NREP, NRF1, NRG1, NRG4, NRGN, NRIP1, NRIP2, NRIP3-DT, NRL,
NRN1, NRP1, NRP2, NRROS, NRSN2, NRSN2-AS1, NRTN, NRXN2, NRXN3, NSA2, NSD1, NSD2, NSD3, NSFL1C, NSG2, NSL1, NSMAF, NSMCE1, NSMCE1-DT, NSMCE2, NSMCE3, NSMCE4A, NSMF, NSRP1, NSUN2,
NSUN3, NSUN4, NSUN5, NSUN5P1, NSUN6, NT5C, NT5C2, NT5C3A, NT5C3B, NT5DC1, NT5DC2, NT5DC3, NT5DC4, NT5E, NTF3, NTHL1, NTMT1, NTN4, NTPCR, NTRK2, NTSR2, NUB1, NUBP1, NUBP2, NUBPL,
NUCB1, NUCB2, NUCKS1, NUCLEOLIN, NUDC, NUDCD1, NUDCD2, NUDCD3, NUDT1, NUDT11, NUDT12, NUDT13, NUDT14, NUDT16, NUDT16-DT, NUDT16L1, NUDT17, NUDT18, NUDT19, NUDT2, NUDT21, NUDT22, NUDT3, NUDT4, NUDT5,
NUDT6, NUDT7, NUDT8, NUDT9, NUF2, NUFIP1, NUFIP2, NUMA1, NUMBL, NUP107, NUP133, NUP153, NUP155, NUP160, NUP188, NUP205, NUP210, NUP214, NUP35, NUP37, NUP42, NUP43, NUP50, NUP50-DT, NUP54,
NUP58, NUP62, NUP62CL, NUP85, NUP88, NUP93, NUP93-DT, NUP98, NUPR1, NUS1, NUSAP1, NUTF2, NUTF2P4, NUTM1, NVL, NWD1, NXF1, NXF3, NXN, NXPE1, NXPE3, NXPH3, NXT1, NXT2, OAF,
OARD1, OAS3, OAT, OAZ1, OAZ2, OAZ3, OBI1, OBI1-AS1, OBSCN, OBSCN-AS1, OBSL1, OCA2, OCEL1, OCIAD1, OCIAD2, OCLN, OCSTAMP, ODAD1, ODAD3, ODAD4, ODC1, ODF2, ODF2L, ODR4, OFD1,
OGA, OGDH, OGDHL, OGFOD1, OGFOD2, OGFOD3, OGFR-AS1, OGG1, OGT, OIP5, OIP5-AS1, OLA1, OLFM1, OLFM2, OLFM3, OLFML2B, OLIG2, OLMALINC, OMA1, ONECUT1, ONECUT3, OPA1, OPA3, OPHN1, OPLAH,
OPN3, OPRL1, OPRM1, OPTN, OR10AA1P, OR10AE3P, OR10C1, OR10J5, OR10T2, OR13C7, OR14A2, OR2A5, OR2F1, OR2Q1P, OR2T32P, OR4D10, OR4D9, OR4N5, OR51B5, OR51H1, OR52E5, OR52W1, OR56A3, OR6C70, OR7A17,
OR7E102P, OR7E14P, OR7G1, OR8D4, OR8K1, OR9L1P, ORAI1, ORAI3, ORC1, ORC2, ORC3, ORC4, ORC5, ORC6, ORM2, ORMDL1, ORMDL2, ORMDL3, OS9, OSBP, OSBP2, OSBPL10, OSBPL11, OSBPL1A, OSBPL3,
OSBPL5, OSBPL6, OSBPL7, OSBPL8, OSBPL9, OSCAR, OSCP1, OSER1, OSER1-DT, OSGEP, OSGEPL1, OSGEPL1-AS1, OSGIN1, OSGIN2, OSM, OSMR, OSR1, OSR2, OST4, OSTC, OSTF1, OSTM1, OTOG, OTOS, OTUB1,
OTUB2, OTUD1, OTUD3, OTUD4, OTUD5, OTUD6B, OTUD6B-AS1, OTUD7B, OTULIN, OTULIN-DT, OTULINL, OTX1, OVCA2, OVCH2, OVOL1, OVOL1-AS1, OVOL2, OXA1L, OXA1L-DT, OXCT1, OXGR1, OXLD1, OXNAD1, OXR1, OXSM,
OXSR1, OXTR, P2RX1, P2RX4, P2RX6, P2RY1, P2RY11, P2RY12, P2RY14, P2RY4, P2RY6, P2RY8, P3H1, P3H2, P3H2-AS1, P3H3, P4HA1, P4HA2, P4HA3, P4HA3-AS1, P4HB, P4HTM, PA2G4, PAAF1, PABIR1,
PABIR2, PABIR3, PABPC1, PABPC1L, PABPC4, PABPC4L, PABPN1, PACC1, PACRG, PACRG-AS2, PACRG-AS3, PACRGL, PACS2, PACSIN2, PACSIN3, PADI2, PADI6, PAF1, PAFAH1B1, PAFAH1B2, PAFAH1B3, PAFAH2, PAG1, PAGR1, PAH,
PAICS, PAIP1, PAIP2, PAK1, PAK1IP1, PAK2, PAK4, PAK6-AS1, PALB2, PALD1, PALLD, PALM, PALM2, PALM2AKAP2, PALM3, PALS1, PALS2, PAM, PAM16, PAMR1, PAN2, PAN3, PANK1, PANK1-AS1, PANK2,
PANK3, PANK4, PANO1, PANX1, PAOX, PAPLN, PAPOLA, PAPOLG, PAPPA2, PAPSS1, PAPSS2, PAQR3, PAQR4, PAQR5, PAQR5-DT, PAQR7, PAQR8, PAQR9, PAQR9-AS1, PARAIL, PARD3, PARD3B, PARD6A, PARD6B, PARG,
PARGP1, PARK7, PARL, PARLP2, PARM1, PARN, PARP1, PARP10, PARP12, PARP14, PARP16, PARP2, PARP3, PARP4, PARP6, PARP8, PARP9, PARPBP, PARS2, PARVA, PARVB, PARVG, PASK, PATJ, PATL1,
PATL1-DT, PATL2, PATZ1, PAWR, PAWRP1, PAX8, PAX8-AS1, PAX9, PAXBP1, PAXBP1-AS1, PAXIP1, PAXIP1-DT, PBDC1, PBK, PBLD, PBOV1, PBRM1, PBX1, PBX1-AS1, PBX2, PBX4, PC, PCAT4, PCAT7, PCBD1,
PCBD2, PCBP1, PCBP1-AS1, PCBP2, PCBP3, PCBP4, PCCA, PCCB, PCDH1, PCDH19, PCDH9, PCDH9-AS2, PCDHA7, PCDHB10, PCDHB11, PCDHB4, PCDHGC3, PCDHGC4, PCDHGC5, PCED1A, PCED1B, PCED1B-AS1, PCF11, PCGF1, PCGF2,
PCGF3, PCGF3-AS1, PCGF5, PCGF6, PCID2, PCIF1, PCK1, PCK2, PCLAF, PCLO, PCM1, PCMT1, PCMTD1, PCMTD2, PCNA, PCNP, PCNT, PCNX3, PCNX4, PCNX4-DT, PCOLCE, PCOLCE-AS1, PCOLCE2, PCSK1N, PCSK2
